TOC1 (AT5G61380)
Arabidopsis thaliana, AGRIS AtRegNet

Confirmed direct targets, PMID 27071129 (4):
AT5G02580, HFR1, PAR1, PIL1

Unconfirmed direct targets, PMID 27071129 (62):
ABCF5, AFB2, AIRP2, AOAT2, AT1G10020, AT1G17620, AT1G32700, AT1G73390, AT2G20670, AT3G01400, AT3G19680, AT3G57020, AT3G57990, AT4G17070, AT4G17080, AT4G27510, AT4G32030, AT4G32190, AT4G38700, AT5G01710, AT5G46450, AT5G49700, AT5G62130, AT5G62570, AT5G64850,
BTI2, CCA1, CKX5, CRF6, DIC2, ERG28, EXGT-A3, EXL2, FHL, G3Pp4, GA2OX6, GUN5, HAT2, HB-2, IAA19, IAA29, LHY, mSFC1, MTM1, MYB74, MYB77, MYBR1, NDT1, NUDT2, PDAT,
PIL6, PIP1A, RUP2, SLP1, SMO1-2, STH, STY17, TTL3, UBP1B, UGT72B3, WAKL4, YUC8
